Organism: Homo sapiens
Source: miEAA, miRWalk GO mature

microRNAs (22):
hsa-let-7a-5p hsa-let-7b-5p hsa-miR-1-3p hsa-miR-103a-3p hsa-miR-106b-5p hsa-miR-124-3p hsa-miR-125b-5p hsa-miR-149-5p hsa-miR-16-5p hsa-miR-17-3p hsa-miR-18a-3p hsa-miR-193b-3p hsa-miR-222-3p hsa-miR-32-5p hsa-miR-324-5p hsa-miR-375-3p hsa-miR-423-3p hsa-miR-484 hsa-miR-744-5p hsa-miR-877-5p hsa-miR-93-5p hsa-miR-98-5p

microRNA set: GO0046655 folic acid metabolic process
